Virgibacillus salexigens: curated Gene Ontology annotations
Source: UniProt-GOA
Evidence codes: IDA direct assay

2-oxoglutarate-dependent dioxygenase activity (molecular function, GO:0016706)
- ectD (Ectoine dioxygenase): enables, IDA PMID:24714029; enables, IDA PMID:17636255

iron ion binding (molecular function, GO:0005506)
- ectD: enables, IDA PMID:24714029; enables, IDA PMID:20498719

ectoine catabolic process (biological process, GO:0042400)
- ectD: involved in, IDA PMID:17636255
